Organism: Canis lupus familiaris
Source: Gene Ontology annotations
Aspect: biological process
Evidence codes: IBA biological aspect of ancestor; IEA electronic annotation

Genes annotated directly (3):
- A0A8I3PPJ5: involved in, IEA
- KAT7 (lysine acetyltransferase 7): involved in, IEA
- THPO (thrombopoietin): involved in, IBA; IEA

GO term: positive regulation of hematopoietic stem cell proliferation
Any process that activates or increases the frequency, rate or extent of hematopoietic stem cell proliferation.
Identifier: GO:1902035
Synonyms: positive regulation of hemopoietic stem cell proliferation; up regulation of hematopoietic stem cell proliferation; up regulation of hemopoietic stem cell proliferation; up-regulation of hematopoietic stem cell proliferation; up-regulation of hemopoietic stem cell proliferation; upregulation of hematopoietic stem cell proliferation
Parent terms: is a regulation of hematopoietic stem cell proliferation; is a positive regulation of stem cell proliferation
Regulates: positively regulates hematopoietic stem cell proliferation
